Transcription factor: Trf2 (TATA box binding protein-related factor 2)
Organism: Drosophila melanogaster
Source: TFLink, small- and large-scale evidence

Targets (1247):
14-3-3epsilon, 14-3-3zeta, 18w, 18w-RA, Aats-gly-RB, abs, Ac13E, Acadvl, Act5C, Ada3, Adck5, Adk2, ago, AGO1, AIMP1, Akap200, akirin, AlaRS, Alg1, Alh, Alh-RI, Alhambra, alph, alph-RE, alpha-Man-IIb,
alphaTub84B, alphaTub84D, alt, Amph, Anp, Antp, AnxB11, AP-1sigma, AP-1sigma-RA, aPKC, Apl, app, Aprt, Arf4, arm, Arts, Asap, asp, ASPP, ast, Atet, Atg1, Atg13, Atg18a, Atg6,
Atg8a, atl, atos, ATP6AP2, ATPsynbeta, ATPsynC, aus, aux, Axn, B4, B52, babo, baf, ball, baz, BCAS2, BcDNA.GH06193, BCL7-like, bdg, beat-IIIc, beta-Man, beta-Spec, betaTub56D, betaTub60D, bib,
bic, Bicra, bin3, Bka, bl-RB, blot, blot-RB, blot-RC, bnl, BOD1, bol, Boot, BORCS6, bou, Br140, brat, BTBD9, btd, Btk, bves, bwa, bys, Cad74A, Cad87A, CadN,
Cadps, Caf1-105, Caf1-105-RA, CalpA, Calr, Cals, cana, Capr, car, cass, Ccdc114, Ccdc85, Ccm3, CCT2, CCT4, Cdep, Cdk7, CenG1A, cg, cg-RF, CG10011, CG10026, CG10057, CG1024, CG10283,
CG10283-RB, CG10355, CG10479, CG10576, CG10731, CG10731-RA, CG1074, CG11030, CG11076, CG11122, CG11125, CG11138-RC, CG11151, CG11362, CG11367, CG11414, CG1142, CG11523, CG11597, CG11597-RA, CG11699, CG11777, CG11777-RA, CG11791, CG11844-RB,
CG11873-RA, CG12299, CG12511, CG12511-RA, CG12576, CG1265, CG12676-RA, CG12929, CG12929-RA, CG12929-RB, CG12935, CG13001, CG13334, CG13398, CG13454, CG13484, CG13531, CG1360, CG13784, CG13800-RA, CG13886, CG13894, CG14036, CG14036-RA, CG14047-RF,
CG14073, CG14235-RA, CG14292, CG14292-RA, CG14440, CG14441, CG14450, CG14450-RA, CG14610, CG14641, CG14656-RA, CG14710, CG1486, CG14937, CG14968, CG1513, CG15141, CG15439, CG15514, CG15533, CG15533-RA, CG15601, CG15609-RE, CG15628, CG15658-RA,
CG15747, CG16751, CG1677, CG16804, CG16959, CG16972, CG17002, CG1703, CG17078, CG17127, CG17127-RA, CG17271, CG17370-RC, CG17490, CG17574, CG17625, CG17681, CG17681-RA, CG17735-RB, CG1806, CG1809, CG1824, CG18766, CG1943, CG2059,
CG2201, CG2218, CG2247, CG2656, CG2712, CG2852, CG2921, CG30015, CG30156, CG3038, CG30394, CG3085, CG3104, CG31041, CG31041-RA, CG31125, CG31141, CG31211, CG31516, CG31626, CG31626-RB, CG31635, CG31637, CG31808-RC, CG31998,
CG31998-RA, CG32043-RC, CG32066, CG32100, CG32161, CG32164-RA, CG32176, CG32276, CG32306-RD, CG32458-RA, CG32541-RA, CG32705, CG32741-RA, CG32856, CG32955, CG33116, CG33155, CG33170, CG33170-RA, CG33199, CG33217, CG33228, CG33228-RA, CG33232-RA, CG33298,
CG33635, CG33635-RA, CG33691-RB, CG33932, CG34140, CG34144-RA, CG34353, CG34371-RA, CG3500, CG3655, CG3662, CG3702, CG3776, CG3862, CG3902, CG3909, CG40045, CG40045-RA, CG4037, CG4042, CG41099, CG41452-RA, CG42238, CG42238-RA, CG42245-RA,
CG42286-RA, CG42327, CG42336, CG42388-RF, CG42389-RG, CG42542, CG42663, CG42663-RB, CG42788, CG4294, CG4297, CG43163, CG4360, CG43658, CG43736, CG43759, CG43954, CG44153, CG44286, CG44422, CG4452, CG4455, CG44774, CG44838, CG45088,
CG45092, CG45218, CG45263, CG4598, CG4768, CG4806, CG4820, CG4927, CG5004, CG5196, CG5276, CG5346, CG5445, CG5500, CG5757, CG5885, CG5946, CG5953, CG6191, CG6695, CG6700, CG6833, CG6983, CG7130, CG7148,
CG7156, CG7536, CG7656, CG7744, CG7791, CG7879, CG7943, CG7963, CG7970, CG8003, CG8034, CG8132, CG8229, CG8243, CG8281, CG8531, CG8642, CG8788, CG8810, CG8908, CG9171, CG9281, CG9328, CG9674, CG9875,
CG9921, chb, Chchd2, chic, chif, chk, chn, Chpf, Chro, ci, cic, cindr, Cip4, Cip4-RB, Cirl, CkIIalpha, ckn, Cks30A, Clamp, Clic, CLIP-190, cmet, Cmpk, cnc, cnn,
cno, cold, comm, Coop, cora, corto, COX6B, COX7C, COX8, Cp110, Cp110-RC, cpa, Cpr, CrebA, Crk, crp, CSN8, Csp, ctp, ctrip, CtsL1, Cul4, Cul5, CycA, CycB,
CycB3, CycE, CycG, Cyp1, Cyt-b5, D, Dab, dally, dan, dap, Dap160, Daxx, dbeta3GnT, Dcp-1, Dd, Ddx1, Dfd, dgo, Dhdds, Dhpr, dia, Diap1, Dic1, did, DIP-theta,
dlp, dmpd, Dmtn, DnaJ-H, DnaJ-H-RB, dnk, Doc1, Doc3, dock, dom, Dp, Dp1, Dph1, Dph4, Dph5, Dr, Drak, Drat, dre4, Dref, drk, drl, drn, Droj2, drongo,
drongo-RC, drongo-RE, Dscam1, dsd, dsd-RA, Dsp1, dup, dx, Dyrk2, Dyrk3, east, east-RB, ec, ed, ed-RA, eEF1alpha1, eEF1beta, eEF2, eEF5, eff, egr, Ehbp1, eIF1, eIF1A, eIF2gamma,
eIF3a, eIF3d1, eIF3f1, eIF3h, eIF3l, eIF4A, eIF6, Eip63E, elm, Elp6, emb, ems, ena, enc, EndoA, eRF3, Ero1L, ERp60, ERR, esc, ex, ey, fand, Fas1, Fas2,
fax, Fem-1, feo, FER, Fib, Fili, Fili-RC, Fim, Fim-RC, Fim-RD, Flacc, flfl, fog, foi, frc, frj, Frl, fs(2)ltoPP43, fs(2)ltoPP43-RA, fs(2)ltoPP43-RB, Fsn, fuz, fzr, G9a, Galphai,
gbb, Gbs-70E, Gclm, Gdi, geminin, Gen, gish, GlcAT-S, GlcT, Gli, GluProRS, GlyRS, Gnptab, gogo, Gp150, Gp150-RC, Gp210, Gp93, gpp, Grip84, grnd, Grp170, gry, gry-RB, gs,
gsb, Gsc, GstO1, Gug, gus, Gyc76C, Hacl, hang, HDAC1, HGTX, hh, HipHop, HIPP1, His1:CG33801, His1:CG33807, His1:CG33864, His2Av, His3.3A, His3.3B, His4:CG31611, HmgD, HmgZ, HnRNP-K, hoip, Hph,
hppy, Hr39, Hrb27C, Hrb87F, Hrb98DE, Hsc70-5, Hsp70Ba, hth, hts, hyd, Hyls1, ich, ifc, imd, inc, Incenp, InR, IntS2, inv, Inx2, Inx3, Ip259, Ip6k, Ipk2, ire-1-RC,
Ire1, Iswi, jar, jigr1, jing, jog-RB, jumu, Jupiter, jvl, Kdm2, Kdm4B, kdn, Keap1, kek5, kel, kermit, klar, Klp67A, Klp98A, klu, kmr, koi, koi-RA, koko-RF, Kpc1,
kra, krz, ktub, kuk, kuk-RB, kuz, l(1)G0320, l(2)dtl, l(2)k10201, l(3)07882, La, Lac, Lamp1, LanA, LanB2, Lapsyn, larp, Lasp, lbe, lbk, lbk-RA, lin-28, link, Lint-1, Lk6,
lola, lost, Lpin, Lrch, LRP1, mam, Map205, mars, mbc, mbc-RA, mbl, Mbs, Mbs-RA, Mcm3, MCTS1, MED1, MED14, MED15, MED26, MED27, Megf8, mei-W68, Meltrin, MEP-1, MESR3,
MESR4, MESR4-RB, mew, mfrn, Mgat2, Mical, mid, milt, mira, Mkp, mmy, Mob4, mod, mod(mdg4), Mpcp2, mRpL53, mRpS16, mRpS17, mRpS21, mRpS6, ms(3)K81, msi, msi-RB, msl-1, msl-2,
msn, mt:CoIII, mt:ND4L, Mtch, MTF-1, mtgo, Mtp, mts, mub, mud, mura, mura-RC, Mvb12, Mybbp1A, Myo10A, MYPT-75D, N, Nacalpha, nAChRbeta3, NaCP60E, nAcRbeta-21C-RB, Nagk, Nak, NAT1, nclb,
ND-B17, ND-MLRQ, ND-PDSW, Ndf, Nelf-A, Nelf-E, nemy, Neos, net, NKAIN, nkd, nmo, Noa36, noc, Non1, nonA, nop5, Nop60B, Nopp140, Nost, Notum, Nrg, nrm, nrm-RA, nrm-RB,
Nrt, Nrx-IV, NSD, Ntf-2, NUCB1, nudC, numb, Nup154, Nup35, Nup37, Nup50, Nup58, Nup93-1, Nup98-96, Nurf-38, nvy, oaf, Oatp30B, Oatp30B-RC, ocm, Oda, ogre, omd, opa, Orai,
ORMDL, osa, osp, otk2, oys, p120ctn, p120ctn-RA, pAbp, Paip2, pan, PAN2, PAN3, par-1, pbl, Pcif1, PCNA, pcs, Pdk1, Pect, peng, Pep, Pez, Pez-RA, ph-d, ph-d-RB,
phtf, phyl, Pi3K68D, pico, Pisd, Pits, Pitslre, Pka-C1, pkaap, Pkc53E, PlexB, Pli, Plp, plu, plx, pnt, pnut, Pof, POLDIP2, polo, PolQ, Polr2A, Polr2F, Polr2J, Pop4,
porin, Pp1alpha-96A, Ppa, ppk29, PQBP-1-RA, PQBP1, PRAS40, prd, pre-lola-G, prod, prominin-like, Prosap, Prosbeta1, Prosbeta5, Prosbeta6, PsGEF, Psi, Pss, ptc, pths, Ptp4E, Ptp4E-RC, puc, pum, px,
px-RC, pyd, pyd-RJ, pyr, Rab18, Rab2, Rab23, Rack1, Rae1, Ran, Rap2l, RapGAP1, ras, RasGAP1, raskol, rau, Rb97D, Rbf2, Rbfox1, Rbp1-like, Rcc1, rdgBbeta, rdx, RecQ5, RecQ5-RB,
Ref1, retm, retn, Rgl, Rhau, rho, Rho1, RhoGAP15B, RhoGAP15B-RB, RhoGAP71E, RhoGAP93B, rib, Rich, rin, Rip11, Ripalpha, Rm62, RN-tre, RnpS1, robo2, Rok, Rph, RpL10, RpL10Ab, RpL11,
RpL12, RpL13, RpL13A, RpL14, RpL15, RpL18, RpL18A, RpL19, RpL21, RpL22, RpL23, RpL23A, RpL24, RpL24-like, RpL26, RpL27, RpL27A, RpL28, RpL29, RpL30, RpL31, RpL32, RpL34b, RpL35, RpL35-RA,
RpL35A, RpL36, RpL36A, RpL37-1, RpL38, RpL39, RpL4, RpL40, RpL41, RpL5, RpL6, RpL7, RpL7A, RpL8, RpL9, RpLP0, RpLP1, RpLP2, Rpn1, Rpn11, Rpn13, Rpn2, Rpp20, RpS10b, RpS11,
RpS12, RpS13, RpS14a, RpS14b, RpS15, RpS15Aa, RpS16, RpS17, RpS18, RpS19a, RpS2, RpS20, RpS21, RpS23, RpS24, RpS25, RpS26, RpS27, RpS27A, RpS28b, RpS29, RpS3, RpS30, RpS3A, RpS4,
RpS5a, RpS6, RpS7, RpS8, RpS9, Rpt3, Rrp42, Rrp45, rt, RtGEF, Rtnl1, Rtnl1-RD, Rtnl2, rump, rux, ry, S, S6KL, salm, SamDC, Sap-r, Sap130, sas, sba, SC35,
SC35-RB, sced, scf, scra, scramb2, ScsbetaG, SdhBL, SdhC, sdk, Sec16, Sec22, Sec61alpha, Sec61beta, SecS, sei, Sema5c, senju, seq, Serinc, Set, SF1, SF1-RA, Sf3b3, Sf3b6, Sgf29,
sgl, Sh3beta, SH3PX1, Shc, shg, shot, Shrm, sick, side, side-RB, side-V, simj, Sin3A, Sirt1, Sirt2, Six4, Six4-RB, siz, Sk2, sktl, Slbp, sle, Slh, sli, slim,
smal, SmD3, Smg6, smo, smp-30, Smu1, snf, Snx27, so, Socs36E, sol, SP1173, sp3, spd-2, SpdS, Spec2, spen, spir, spo, SPoCk, SPoCk-RC, spoon, Spp, SppL, sprt,
Spt, sqd, Sras, Src64B, SREBP, Srp54k, SRPK, SRPK-RA, SRPK-RB, SRPK-RC, Ssl1, SsRbeta, Ssrp, sstn, sta, Stat92E, Stip1, stl, stx, sty, Su(var)2-10, Su(var)2-10-RG, Su(var)2-10-RI, Su(var)2-HP2, Su(var)3-9,
Sucb-RA, Sumo, Sur-8, Svil, Syx18, Syx1A, Taf11, Taf4, Taf8, tai, tai-RA, Tailor, Tango6, tara, Tctp, tea, Ten-m, TER94, Tfb1, TfIIA-S, TfIIEalpha, TfIIFalpha, Tim23, Tim9a, tinc,
Tis11, Tl, Tm1, Tmep, Tmhs, tmod, tmod-RA, tmod-RC, TMS1-RA, tna, tna-RB, Tnpo, Tob, Tom7, Top1, Top2, toy, TP53INP, Traf4, trbl, Trf2, trh, Trim9, trn, trn-RA,
Tsp96F, tsr, Ttd14, ttk, TTLL5, ttm50, tup, Tusp, Tusp-RC, tutl, twi, Txl, U2A, U2af38, ubl, Ubr1, udd, Ufl1, Ulp1, Unc-115a, unc-4, unc-5, und, upd1, UQCR-C2,
ush, Usp15-31, Usp16-45, uzip, vari, vari-RB, Veneno, vfl-RB, Vha100-2, Vha13, Vha16-5, VhaAC45, VhaM9.7-b, VhaPPA1-1, vig2, vimar, vls, Vml, Vps39, vsg, Vsx2, Vta1, Vti1b, wb, wb-RB,
wde, Wdr62, wg, whd, wls, wnd, Wsck, wun, wun2, x16, xmas, yem, Yeti, ytr, Zasp52, Zcchc7, Zdhhc8, zip, Zip48C, zld, Zn72D, ZnT63C
